CMC1 (Homo sapiens): relations recorded in curated interaction databases

CMC1 interacts with BRD8 (BioGRID) [PMID 31753913]; CCL3L1 (BioGRID) [PMID 33961781]; CCL3L3 (BioGRID) [PMID 33961781]; COA3 (IntAct/BioGRID) [PMID 23260140, 33961781]; COX14 (IntAct) [PMID 23260140]; EDDM3A (BioGRID) [PMID 33961781]; EP300 (BioGRID) [PMID 33742100]; H2BC14 (IntAct/BioGRID) [PMID 30021884]; HNRNPL (BioGRID) [PMID 28611215]; INS (BioGRID) [PMID 32457219]; MAPT (IntAct) [PMID 35063084]; MRPL40 (IntAct) [PMID 23260140]; MRPL46 (IntAct) [PMID 23260140]; MRPL48 (IntAct) [PMID 23260140]; MT-CO1 (IntAct) [PMID 23260140]; PARL (IntAct/BioGRID) [PMID 31617661]; RDH13 (IntAct) [PMID 23260140]; SLC25A5 (IntAct) [PMID 23260140]; SLC25A6 (IntAct) [PMID 23260140]; SMIM20 (IntAct) [PMID 23260140]; SURF1 (IntAct) [PMID 23260140]; TIMM21 (IntAct) [PMID 23260140]; TMEM223 (IntAct) [PMID 23260140]; ZRANB1 (BioGRID) [PMID 35944360].
CMC1 is in a complex with COA1 (CORUM) [PMID 23260140]; COA3 (CORUM) [PMID 23260140]; COX14 (CORUM) [PMID 23260140]; COX15 (CORUM) [PMID 23260140]; COX16 (CORUM) [PMID 23260140]; COX4I1 (CORUM) [PMID 23260140]; COX5A (CORUM) [PMID 23260140]; COX6C (CORUM) [PMID 23260140]; MT-CO1 (CORUM) [PMID 23260140]; MT-CO2 (CORUM) [PMID 23260140]; MT-CO3 (CORUM) [PMID 23260140]; SURF1 (CORUM) [PMID 23260140]; TIMM21 (CORUM) [PMID 23260140].